Regulator: mmu-miR-713 (microRNA 713)
Species: Mus musculus
Database: RegNetwork

Targets (327):
Taf1c, Mmd, Lamp2, Itsn1, Sec61a2, Aplf, Tshz3, Srsf4, Hp1bp3, Odf2, Sgpp1, Mras, Senp8, Dse, BC049635, Ddx17, Slc10a3, Cavin3, Nploc4, Ccdc47, Otud7a, Ublcp1, Stim1, Scart2, Cgref1,
Rbm39, Qki, Fryl, Iqcf3, Taok3, Ppp1r14c, Fubp1, Hc, Ccl7, Fam185a, Srpk1, Cnih1, Nsrp1, Kcmf1, Serpinb7, Man1a2, Ankrd28, Ppm1d, Btbd1, Art1, Aadat, Capn1, Vcl, Psme4, Arhgef40,
Scamp1, Zfp467, Srpra, Tgfa, Acad9, 4933413J09Rik, Traf3ip2, Maneal, R3hdm1, Umod, Tmem35a, Gsk3b, Adcy7, Sfrp1, Ilf3, Ncoa2, Lclat1, Map2k6, Dcaf7, Wapl, Satb2, Chst2, Rapgef2, Dennd4a, Gria3,
Cdk13, Pan2, Slc35f3, Glrx3, Tgfbr1, Epb41l1, Gsn, Fggy, Lhfpl4, Pou2f2, Ap3b1, Hsd11b2, Tcf4, Rsbn1l, Zfp513, Atpaf1, Itgad, Snap91, Smg7, Dsg2, Supt20, Zfp655, Rgs7bp, Sprr2j-ps, Ntn5,
Ankrd29, Slc8a2, Ctbp2, Enox2, Myo18a, Mxi1, Eef1a2, Prdm2, Ube2r2, Mup21, Iglon5, Zfr, Mycbp, Adam22, Mab21l2, Ubqln3, Psmd7, Gfap, Dcaf12, Gpm6b, Pde2a, Hbp1, Prpf40b, Trit1, Mypop,
Scn1a, Sqle, Prrt4, Bap1, Tfdp2, Ogt, Zbtb34, Cbx1, Abi1, Sack1g, Papolg, Sel1l, Gpr85, Pik3cg, Csmd3, Mecom, Etnk1, Sidt2, Bcl11a, Cdk8, Pdgfd, Onecut2, Dstn, Atxn1l, Bivm,
Vgll4, Prss36, Spop, Cpne6, Cfap97, Nfat5, Hoxd4, Crot, Ccdc83, Kif1b, Epb41, Hpca, Anxa3, Prrx1, Araf, Slmap, Lrba, Septin10, Trpc5, Prpf4b, Commd8, Tmem216, Tubgcp3, Slc44a2, Gria1,
Atf2, 4930519G04Rik, Polg, Slc1a2, Cck, Rnf6, Canx, Rxrb, Phip, Kpnb1, Kbtbd8, Wif1, Lhfpl2, Far1, Fndc3b, Lipt2, Ret, Zfp36l2, Hoxb1, Syngr3, Tenm4, Klhl32, Reln, Gls2, Scn3a,
Mtf1, Setd5, Scart1, Nfia, Rev3l, Ppp2r3a, Ctdsp1, Aspa, Prl, Mapre1, Arfgef1, Vdac2, Zfp827, Mnat1, Csmd1, Apbb3, Vat1, Zfp512, Ccnk, Usp8, Numa1, Exo5, Cdkn1c, Usp47, Rad23b,
Pitpnc1, Robo2, Ccnf, Syncrip, Pgf, Trim44, Camta1, Tppp3, Nid1, Camsap2, Tpm3, Smarca1, Lrrc51, Eya1, Mfap3, Mast1, Ddx5, Tsn, Dynll2, Zmat2, Cand2, Hopx, Brpf1, Gnai3, Osbpl11,
Mettl8, Fnbp1l, Psg21, Crk, Slc38a4, Nucks1, Eef1b2, Zmym6, Robo1, Usp19, Rab34, Slc35f5, Zbtb7b, Dmrt3, Gpr137c, Wrn, Slc16a11, Qdpr, Rsrc1, Rmp24, Taf4, Mex3b, Dhcr24, Fosl2, Mapre3,
Wasf3, Luc7l3, Rab9b, Tspoap1, H1f0, Zfp367, Edrf1, Ppp2r5d, Liph, Homer1, Smim20, Zfp592, Tcf12, Tbxas1, Ube2b, Tmcc1, Mapk14, Rpgrip1l, Srsf9, Atp2b2, Serpina3n, Jmjd1c, Ebf2, Slc39a6, Cbx7,
Endou, Terf2, Ca1, St18, Rprm, Ccn5, Tnrc6b, Srsf11, Wdr1, Acsl1, Psg27, Klhdc3, Rffl, Rrbp1, Pmepa1, Tmem98, Lyzl1, Aph1a, Psmd10, Sp4, Rassf5, Amph, Lhx4, Atp2b1, Inpp4a,
Lair1, Srgap3
